Transcription factor: ZNF721 (zinc finger protein 721)
Species: Homo sapiens
Database: DoRothEA, low-confidence levels D and E
Confidence scale: A (highest, curated) to E (lowest, predicted from motifs or co-expression)

Confidence E, positive mode of regulation (317):
TENT4A, EED, LUC7L3, EDRF1, DONSON, ZNF253, CCAR1, EPM2AIP1, SEC22A, NT5C3A, MALT1, ZMYM6, MIER1, DMTF1, RAPGEF6, AGAP4, ATAD2B, ZNF83, KATNBL1, CHD2, SLF1, UFM1, TCERG1, TTC17, ZNF529,
PRP4K, NR2C2, ZNF17, RBM25, SP140L, PURB, ZNG1E, PHIP, ZNF841, HYCC2, ANKHD1-EIF4EBP3, MORC3, N4BP2L2, PNN, CWC22, ASB14, C10orf88, DDX17, C1orf52, ZNF12, NPIPB11, PIBF1, TRMT11, LSM8, ZNF417,
ZNF708, RBAK, CSTF3, ZNF140, THOC1, BRD10, ZNF430, ZNF92, LRIG2, KIF27, SIAH1, FBXW7, ZNF292, MAP3K2, PRPF38A, LCOR, KLHDC1, TASOR, MAP4K5, ZNF354B, ZNF484, CCNT2, ZNF595, EXOSC10, AGK,
ORC2, LRRC70, RBM26, ZC3H11A, ZCCHC8, PRR3, RINT1, ZNF506, CNOT2, GTPBP10, RSBN1, TYW5, ZNF451, MFSD8, SGK3, SRSF1, ATG12, CPSF6, CTDSPL2, ALG13, RASA2, ANGEL2, RCOR3, TRIM33, MDM4,
ZNF84, MBTD1, DDX47, ZNF121, H2BC26, BRWD1, NKTR, DDHD1, NAA16, ZC3H8, FANCL, UBA5, NSUN6, RFX7, TRMT13, SENP6, ZC3H6, EP400P1, MCM9, MSL2, TIAL1, SPDYA, PPIG, ELK4, USP45,
RALGAPA1, ZBTB11, ALG10B, ANKRD13C, ARK2N, ZBTB44, MTF2, MSANTD2, EXOSC9, ORC4, THUMPD2, U2AF1, ZDHHC21, ZNF383, CD47, ODF2L, COA1, FUS, ZNF736, WDR33, ZNF566, AFTPH, RAB2B, MOSMO, HAUS3,
TOGARAM1, PDE6C, RPS6KB1, CDK13, FBXO22, SS18L1, PRPF3, YTHDC2, U2SURP, FKTN, ASB3, RSRC2, WDR75, TMEM212, TMEM161B, KRR1, NPAT, ABHD18, SMN1, MTAP, PPP4R3A, CHIC1, SREK1, ZNF621, USP49,
NECAP1, BCLAF1, AVL9, PAN3, PCF11, GPALPP1, PNISR, CDK17, ARGLU1, IKZF5, ZNF431, ZNF791, EPC1, ZNF644, SLC30A7, LIN7C, RPAIN, SMC5, FAM241A, B3GAT2, VPS36, PAXBP1, TEX10, ATXN7, NOL8,
CENPC, TRIM52, ZNF260, ZBED5, TRA2A, BAZ2B, GPBP1, ZNF286A, ETNK1, BDP1, ZNF207, VCPKMT, ZNF254, LGALS8, BCLAF3, POLG2, ZBTB35, S100PBP, SCAF11, ANKRD12, COG3, ATAD5, MRRF, ZRANB2, FLVCR1,
HNRNPA1L2, ZNF655, ZFP30, ZNF26, ZNF37A, MAPK8, GXYLT1, MED23, ZNF638, G2E3, KCTD13, UBE2V1, E2F5, PPWD1, ZNF654, SETDB1, ZNF224, ZNF571, RUFY2, KRABD5, CUL5, MIPOL1, INO80D, RC3H1, MAP3K7,
ZMYM5, RC3H2, EBLN2, HNRNPH1, USPL1, KIN, VPS37A, CCDC66, PSIP1, DDX55, ZNF461, TENT2, ZNF227, RBM12B, PRPF40A, ANKRD49, DICER1, ZNF567, RBM39, KLHL28, NUP58, PEX1, CEP57, RSBN1L, PIKFYVE,
MON2, ZNF141, HNRNPD, TARDBP, FAM133B, MARK3, NSD3, GPATCH2, ZNF91, ANKHD1, ZMYM2, XRN1, CCSAP, TVP23A, DENND4A, ZNF525, ZNF678, IQCB1, MAML1, DLG1, PDE7A, KHDC4, PTCD3, ZNF510, ZNF548,
PIAS2, ODR4, RICTOR, PHF20L1, CEP95, SRSF10, CLEC2D, BRAF, NUP42, DCP2, RPAP2, SENP5, PRPF39, GLMN, MYSM1, SMURF2, SMAD5
